Set: Acrosomal vesicle
Species: Homo sapiens
Database: Enrichr library Jensen COMPARTMENTS
Set type: proteins located in a subcellular compartment
Resource: http://compartments.jensenlab.org/

Genes (95):
- SPACA7 (sperm acrosome associated 7)
- ATP8B3 (ATPase phospholipid transporting 8B3)
- CALR (calreticulin)
- AKAP3 (A-kinase anchoring protein 3)
- SPAG8 (sperm associated antigen 8)
- RACGAP1 (Rac GTPase activating protein 1)
- SPAM1 (sperm adhesion molecule 1)
- VEZT (vezatin, adherens junctions transmembrane protein)
- GLIPR1L1 (GLIPR1 like 1)
- TMEM190 (transmembrane protein 190)
- TXNDC8 (thioredoxin domain containing 8)
- TSSK2 (testis specific serine kinase 2)
- CAPZA3 (capping actin protein of muscle Z-line subunit alpha 3)
- IZUMO1 (izumo sperm-oocyte fusion 1)
- ABHD2 (abhydrolase domain containing 2, acylglycerol lipase)
- MORN2 (MORN repeat containing 2)
- SERPINA5 (serpin family A member 5)
- TSKS (testis specific serine kinase substrate)
- FLOT2 (flotillin 2)
- TSSK1B (testis specific serine kinase 1B)
- RAB3A (RAB3A, member RAS oncogene family)
- SPACA1 (sperm acrosome associated 1)
- CRCP (CGRP receptor component)
- KIT (KIT proto-oncogene, receptor tyrosine kinase)
- SPINK1 (serine peptidase inhibitor Kazal type 1)
- LRGUK (leucine rich repeats and guanylate kinase domain containing)
- SLIRP (SRA stem-loop interacting RNA binding protein)
- CD46 (CD46 molecule)
- EQTN (equatorin)
- PATE4 (prostate and testis expressed 4)
- CLK3 (CDC like kinase 3)
- TRIM36 (tripartite motif containing 36)
- NUDT1 (nudix hydrolase 1)
- TEX101 (testis expressed 101)
- TRIP11 (thyroid hormone receptor interactor 11)
- TEX22 (testis expressed 22)
- DYNLT4 (dynein light chain Tctex-type 4)
- SPINK8 (serine peptidase inhibitor Kazal type 8 (putative))
- TBC1D21 (TBC1 domain family member 21)
- SPESP1 (sperm equatorial segment protein 1)
- IQCF1 (IQ motif containing F1)
- BMF (Bcl2 modifying factor)
- PCSK4 (proprotein convertase subtilisin/kexin type 4)
- CAV2 (caveolin 2)
- CATSPER3 (cation channel sperm associated 3)
- ITGA1 (integrin subunit alpha 1)
- DLD (dihydrolipoamide dehydrogenase)
- ACR (acrosin)
- PPFIA3 (PPFI scaffold protein A3)
- SPINK2 (serine peptidase inhibitor Kazal type 2)
- SV2B (synaptic vesicle glycoprotein 2B)
- SPINK13 (serine peptidase inhibitor Kazal type 13)
- GNAT3 (G protein subunit alpha transducin 3)
- FABP9 (fatty acid binding protein 9)
- FAM170B (family with sequence similarity 170 member B)
- ACRV1 (acrosomal vesicle protein 1)
- ZPBP (zona pellucida binding protein)
- SUN1 (Sad1 and UNC84 domain containing 1)
- CAPN11 (calpain 11)
- HEXB (hexosaminidase subunit beta)
- ZP3 (zona pellucida glycoprotein 3)
- ARC (activity regulated cytoskeleton associated protein)
- ENKUR (enkurin, TRPC channel interacting protein)
- NOTCH1 (notch receptor 1)
- KNL1 (kinetochore scaffold 1)
- CATSPER4 (cation channel sperm associated 4)
- SPACA9 (sperm acrosome associated 9)
- ZPBP2 (zona pellucida binding protein 2)
- SPAG9 (sperm associated antigen 9)
- TBXA2R (thromboxane A2 receptor)
- TCP1 (t-complex 1)
- TEKT3 (tektin 3)
- PLA1A (phospholipase A1 member A)
- IQUB (IQ motif and ubiquitin domain containing)
- RND2 (Rho family GTPase 2)
- ATP6V1E2 (ATPase H+ transporting V1 subunit E2)
- BSG (basigin (Ok blood group))
- POMT1 (protein O-mannosyltransferase 1)
- ATP6V0A2 (ATPase H+ transporting V0 subunit a2)
- SKIL (SKI like proto-oncogene)
- ADAM15 (ADAM metallopeptidase domain 15)
- STK31 (serine/threonine kinase 31)
- CXADR (CXADR cell adhesion molecule)
- SPACA4 (sperm acrosome associated 4)
- SPACA3 (sperm acrosome associated 3)
- FNDC3A (fibronectin type III domain containing 3A)
- CAV1 (caveolin 1)
- CEP131 (centrosomal protein 131)
- CTNNA1 (catenin alpha 1)
- ACRBP (acrosin binding protein)
- SYT8 (synaptotagmin 8)
- TMEM225 (transmembrane protein 225)
- NCF2 (neutrophil cytosolic factor 2)
- LOXL1 (lysyl oxidase like 1)
- CYLC1 (cylicin 1)
